Curated Gene Ontology annotations of one organism
Evidence codes: EXP inferred from experiment; IPI physical interaction; ISS sequence or structural similarity

host cell cytoplasm (cellular component, GO:0030430)
- A6YQT5 (Replicase polyprotein 1ab): located in, EXP PMID:35858300; located in, ISS

host cell endoplasmic reticulum (cellular component, GO:0044165)
- A6YQT5: located in, ISS

host cell membrane (cellular component, GO:0033644)
- A6YQT5: located in, ISS

host cell nucleus (cellular component, GO:0042025)
- A6YQT5: located in, EXP PMID:35858300; located in, ISS

protein binding (molecular function, GO:0005515)
- ORF6 (Membrane protein): enables, IPI with UniProtKB:A0A8W4FQE3 PMID:28222748; enables, IPI with UniProtKB:K7GS49 (occurs in host cell cytoplasm) PMID:28222748
- D6P3F7 (GP5): enables, IPI with UniProtKB:J9T303 PMID:24351868; enables, IPI with UniProtKB:J9S2W1 PMID:24351868; enables, IPI with UniProtKB:A7LCJ3 PMID:24351868
- ORF1b (Replicase polyprotein 1ab): enables, IPI with UniProtKB:K7GS49 (occurs in host cell cytoplasm) PMID:28693575
- A6YQT5: enables, IPI with UniProtKB:K7GS49 (occurs in host cell cytoplasm) PMID:28693575

Organism: Porcine reproductive and respiratory syndrome virus
